microRNA: dre-miR-92a
Species: Danio rerio
Database: miRecords validated targets

Validated targets (1):
- gata5 (GATA binding protein 5): PMID 21447552
